Organism: Homo sapiens
Source: Enrichr library PFOCR Pathways 2023
Set type: genes read from a pathway figure of a published paper
Resource: https://pfocr.wikipathways.org/

Genes (11):
- FFAR1 (free fatty acid receptor 1)
- TLR1 (toll like receptor 1)
- TLR2 (toll like receptor 2)
- TLR5 (toll like receptor 5)
- GPR119 (G protein-coupled receptor 119)
- PYY (peptide YY)
- TLR9 (toll like receptor 9)
- TLR6 (toll like receptor 6)
- TLR4 (toll like receptor 4)
- FFAR2 (free fatty acid receptor 2)
- FFAR3 (free fatty acid receptor 3)

Set: PMC6390476 F1
Study: PMC6390476
